Disease: X-linked recessive hypophosphatemic rickets
Species: Homo sapiens
Database: Rat Genome Database disease ontology annotations
Description: A rickets that has material basis in mutation in the CLCN5 gene on chromosome Xp11.22.
Identifier: DOID:0080353
Parent terms: is a X-linked recessive disease; is a Familial Hypophosphatemic Rickets
Evidence codes: IAGP association of genotype and phenotype

Genes annotated directly (1):
- CLCN5 (Cl-/H+ antiporter 5): IAGP from ClinVar; IAGP from OMIM; IAGP from ClinVar PMID:10469281; 7 more
